microRNA set: regulation of inflammatory response
Species: Homo sapiens
Database: miEAA, miRPathDB GO Biological process mature

microRNAs (8):
- hsa-miR-138-5p
- hsa-miR-143-3p
- hsa-miR-146a-5p
- hsa-miR-18a-5p
- hsa-miR-199a-5p
- hsa-miR-19a-3p
- hsa-miR-21-5p
- hsa-miR-34a-5p
